Organism: Saccharomyces cerevisiae S288C
Source: Gene Ontology annotations
Aspect: biological process
Evidence codes: IBA biological aspect of ancestor; IEA electronic annotation; IMP mutant phenotype; NAS non-traceable author statement

Genes annotated directly (9):
- BRN1 (condensin subunit BRN1): involved in, NAS PMID:10811823
- HHO1 (histone H1): involved in, IMP (part of sporulation) PMID:22586276; IBA
- HMO1 (Hmo1p): involved in, IMP PMID:27030801
- SMC2 (condensin subunit SMC2): involved in, NAS PMID:10811823
- SMC4 (condensin subunit SMC4): involved in, NAS PMID:10811823
- TOP1 (DNA topoisomerase 1): involved in, IEA
- ULP2 (SUMO protease ULP2): involved in, IMP PMID:11333221
- YCG1 (condensin subunit YCG1): involved in, NAS PMID:10811823
- YCS4 (condensin subunit YCS4): involved in, NAS PMID:10811823; IEA

Complexes and other annotated entities (1):
- Nuclear condensin complex: involved in, NAS PMID:10811823

Further genes annotated to more specific terms (15):
ADY3, CDC14, CHM7, CSM1, ECO1, FOB1, LRS4, MCD1, PDS5, RPD3, SCC2, SCC4, SIN3, SRC1, TOF2

GO term: chromosome condensation
The progressive compaction of dispersed interphase chromatin into threadlike chromosomes prior to mitotic or meiotic nuclear division, or during apoptosis, in eukaryotic cells.
Identifier: GO:0030261
Synonyms: eukaryotic chromosome condensation; nuclear chromosome condensation
Parent terms: is a chromosome organization
Child terms with annotated genes: mitotic chromosome condensation (13); meiotic chromosome condensation (2); rDNA chromatin condensation (16)
